PMC5323210-oncotarget-07-66003-s003.xlsx-Down CKI2mgVSCtrl 24hr-Gene ID
Homo sapiens, Enrichr library Rummagene signatures

Study: PMC5323210
Set type: gene sets mined from supplementary tables of open-access papers
Resource: https://rummagene.com/

Labelled down (921):
AARD, ABAT, ABCA12, ABCA4, ABHD2, ABL2, ACACA, ACACB, ACAD9, ACIN1, ACKR3, ACLY, ACTA2, ADAMTS19, ADAMTS9, ADAR, ADAT1, ADCY1, ADCY7, ADGRG6, ADIPOR2, ADORA1, ADPRH, ADRA1B, ADRA2A,
AFAP1L2, AFDN, AGMAT, AGO1, AGR2, AHNAK, AIFM1, AK4, AK4P3, AKAP1, AKAP13, ALDH1B1, ALDH5A1, ALDH6A1, AMOTL1, ANAPC7, ANK1, ANKFY1, ANKRD11, ANP32B, AOX1, APCDD1, AREG, ARHGAP10, ARHGAP36,
ARHGEF10, ARID1A, ARID1B, ARMH3, ARNT2, ARPIN, ASCL1, ASH1L, ATAD2, ATF5, ATF7, ATIC, ATP11A, ATP2A2, ATP2B4, ATP9A, ATP9B, ATXN7L3B, B3GNT7, B4GALT1, BAG1, BAZ1B, BCAS1, BCL2, BCL2L11,
BCOR, BDKRB2, BEGAIN, BEND3, BHLHE40, BICD2, BLTP3A, BMPER, BMS1, BPTF, BRINP2, BTNL9, BUB3, BZW2, C1QTNF6, C5AR2, CA12, CA2, CACNB2, CALCR, CAMK1, CAMK2B, CAMSAP1, CAP2, CASP2,
CBFA2T3, CBX5, CCDC137, CCDC159, CCDC89, CCND1, CD36, CDC25A, CDC45, CDC6, CDCA4, CDCA5, CDH1, CDK12, CDK2, CDK5RAP3, CDKL5, CDYL2, CELF1, CELSR2, CENPO, CEP162, CEP78, CHAF1A, CHAF1B,
CHD3, CHD4, CHD5, CHD6, CHD7, CHD8, CHSY1, CIT, CLMP, CLSPN, CMIP, CNOT1, COG1, COL3A1, COL4A5, COL6A3, COQ2, CRACR2A, CRCP, CREBBP, CRIM1, CRISPLD1, CRKL, CSTF2, CTCF,
CTPS1, CXCL12, CXCL14, CXCR4, CXXC4, CYB5D1, CYP2E1, DARS2, DCAF1, DCBLD2, DCLK1, DDX11, DDX11L8, DDX12P, DDX17, DDX23, DDX24, DDX27, DDX39B, DENND5B, DHFR, DHFR2, DHODH, DHRS4, DHRS4L1,
DHRS4L2, DHTKD1, DHX33, DIAPH1, DIDO1, DISP3, DIXDC1, DKC1, DKK1, DLC1, DLG5, DMBX1, DMC1, DNAAF1, DNAJC22, DNMBP, DNMT1, DNMT3A, DOCK1, DOCK10, DOCK8, DOCK9, DOK7, DROSHA, DSP,
DST, DSTYK, DTL, DYNC1H1, DYSF, E2F1, E2F2, E2F7, E2F8, EARS2, ECE1, EEIG2, EFNA2, EFNB2, EGR3, EIF3B, EIF3D, EIF4A1, EIF4EBP2, EIF4ENIF1, EIF5A, EIF5AL1, ELAPOR2, ELOA, ELOVL2,
ELOVL5, EML1, ENOX1, ENTREP1, EP300, EP400, EPB41L2, EPC1, EPHA3, EPHA4, ERAP1, ERC1, ERCC3, ESR1, ETS2, EVL, EWSR1, EXOC4, EXOSC10, EXOSC2, EZH2, EZR, FADS1, FAM120A, FAM193A,
FAM217B, FAM234B, FANCA, FANCC, FANCD2, FANCI, FAT1, FCMR, FEN1, FHDC1, FHOD3, FKBP4, FKBP5, FLNB, FMN1, FN1, FNBP4, FOXI1, FOXO3, FRMD4B, FRYL, FTO, FTSJ3, FUBP1, FUS,
FZD1, G3BP1, GABBR2, GABPB2, GALC, GARNL3, GATA3, GATA4, GBP1, GBP2, GBP3, GDAP1, GEMIN4, GEMIN5, GFRA1, GFRA2, GINS1, GINS2, GINS3, GJA1, GLG1, GMEB1, GNA14, GNB4, GNG13,
GNL3L, GON4L, GPATCH4, GPATCH8, GPHN, GPR3, GPR68, GPRC5A, GRAMD2A, GREB1, GRHL2, GRIK3, GRK3, GSE1, GTF3C4, GTF3C6, H2BC11, H2BC13, HAS3, HEATR6, HECTD4, HEG1, HELB, HERC2, HIP1,
HIPK2, HK2, HLF, HMGN2, HNRNPA1, HNRNPA1L2, HNRNPA1L3, HNRNPA2B1, HNRNPA3, HNRNPAB, HNRNPD, HNRNPH1, HNRNPH3, HNRNPK, HNRNPL, HNRNPM, HNRNPU, HNRNPUL2, HOXA6, HP1BP3, HS3ST3A1, HSD17B12, HSP90AB1, HSP90AB3P, HSPB8,
HTR1D, HTT, HUNK, HUWE1, IFI44L, IFIT1, IFIT1B, IFT172, IGF1R, IGFBP3, IGFBP5, IGSF9B, IL20, IL24, IL2RB, IPO4, IQANK1, IRF9, IRS1, IRX3, ISM1, ISOC1, ITPR1, IVD, JADE3,
JARID2, JPH1, KALRN, KANSL1, KAT6A, KAT6B, KAT7, KBTBD11, KCNE4, KCNF1, KCNH1, KCNIP2, KCNJ3, KCNK13, KCNK2, KCNK5, KCTD20, KDM3B, KHDRBS1, KIAA0753, KIAA1671, KIF12, KIF13A, KIF1B, KMT2A,
KPNB1, KRT23, KRT6A, KRT6B, KRT6C, KRT81, KRTDAP, L3MBTL1, LAMB1, LANCL2, LARP4B, LARS2, LAS1L, LGI1, LIG1, LMAN1L, LMNB1, LMTK2, LONRF2, LRATD2, LSG1, LTBP1, LUZP1, LY6G5C, MACF1,
MAGI1, MALL, MALRD1, MAML2, MAOB, MAP3K1, MAP3K20, MAP4, MAPK4, MARCKSL1, MARVELD1, MAST4, MAT2A, MBNL3, MCCC2, MCM10, MCM2, MCM3, MCM4, MCM5, MCM6, MCM7, MDGA2, MDM4, MDN1,
MED13L, MGP, MICAL2, MKI67, MLKL, MLPH, MMP16, MMP24, MMP9, MORC2, MPPED2, MREG, MRTFB, MRTO4, MSMB, MTHFD1, MTMR1, MTMR4, MTOR, MTSS1, MUC16, MUC5AC, MVB12B, MYB, MYBL2,
MYD88, MYH10, MYO5B, MYO5C, MYO7A, MYOF, NAALADL2, NASP, NAT10, NAV2, NCAPH, NCKAP5, NCOA2, NEBL, NFATC2, NFIC, NFKB1, NHERF1, NHSL1, NIPAL2, NNT, NOC3L, NOLC1, NONO, NOP14,
NOP56, NOP9, NOTCH2, NPEPL1, NPR1, NR2F2, NR4A2, NSD1, NSD2, NSUN2, NT5DC3, NT5E, NTRK2, NUAK1, NUCLEOLIN, NUP160, NUP188, NUP205, NUP214, NUP62, OAS1, OAS2, OAS3, OASL, OLFM1,
OR2B6, ORC1, OSBP, OTOF, OTUD7B, OXCT2, P2RX5, PABIR2, PABPC4, PADI4, PAQR7, PAQR8, PARD6B, PARM1, PARP1, PARP14, PARVA, PAX5, PAXIP1, PBRM1, PBX1, PCDH10, PCDH19, PCLAF, PCNA,
PCNT, PCSK2, PCSK6, PDCD11, PDE4D, PDE6A, PDIA2, PDXDC1, PDXDC2P, PDZK1, PDZK1P1, PER2, PFAS, PGBD5, PGR, PHACTR2, PHACTR4, PHF12, PHF19, PHKA1, PHLDA1, PIGW, PKMYT1, PKP4, PLAGL2,
PLCB1, PLEKHH1, PLEKHS1, PLIN4, PLPBP, PLXNA2, PLXNA4, PMM2, PMP22, PODXL, POGZ, POLA2, POLD3, POLE, POLE3, POLR1A, POLR1G, POLR2A, POP1, PPP1R10, PPP1R15B, PPP1R3C, PPRC1, PRDM16, PRICKLE2,
PRIMA1, PRKAR1B, PRKDC, PRPF3, PRPF38B, PRPF8, PRPS2, PRR14L, PRRC2C, PRSS23, PSMC3IP, PTCH2, PTDSS1, PTGES, PTGFRN, PTH1R, PTMA, PTPN1, PUM1, PXDN, QRICH1, QTRT2, RAB31, RAB8A, RAD18,
RAD51, RAD54L, RAF1, RARA, RASGEF1C, RASGRP1, RBM12, RBM24, RBM3, RBMX, RBPMS2, RCC2, RDH12, RERG, RET, RETSAT, RFC5, RFWD3, RGS11, RHOBTB1, RHOH, RIBC2, RIN3, RNF150, RNF213,
RNF38, RNF43, ROBO1, RPL7L1, RPRD1B, RPRD2, RRM2, RRP1B, RRS1, RSKR, S100A9, SAFB, SAFB2, SALL4, SART3, SATB2, SCAF4, SCART1, SCD, SCRN1, SCUBE2, SEMA3B, SEMA3C, SERHL, SERHL2,
SERPINF1, SERPINH1, SETD2, SETD5, SETDB1, SF3A1, SF3B3, SFPQ, SFXN2, SGCG, SGPL1, SH3BP5, SH3RF1, SHANK2, SHC4, SHROOM1, SIDT1, SIK1, SIMC1, SIN3A, SIPA1L1, SLBP, SLC11A1, SLC12A2, SLC16A6,
SLC1A2, SLC1A3, SLC22A15, SLC23A2, SLC24A3, SLC25A15, SLC26A2, SLC35F2, SLC39A14, SLC39A8, SLC4A10, SLC5A8, SLC6A14, SLC7A2, SLC7A6, SLC9A7, SLITRK1, SMAD7, SMARCA4, SMARCC2, SMC1A, SMG7, SMOC1, SNRNP200, SNTB2,
SNX19, SON, SORL1, SP1, SPATA13, SPEN, SPIDR, SPIN4, SPRN, SPRR1A, SPTAN1, SPTBN1, SRGAP1, SRP68, SRRM1, SRRM2, SRSF1, SRSF2, SRSF6, SSRP1, ST6GAL1, STARD13, STAT1, STAT5A, STAT5B,
STC1, STC2, STEAP3, STEAP4, STMN3, STOX2, SUCLG2, SUPT6H, SVIL, SYK, SYNPO2, SYT10, SYT13, SYT8, SYTL5, TAF1, TAF15, TAF1L, TAF4, TANC2, TBC1D9, TBX4, TCERG1, TCHH, TCHP,
TCOF1, TCTN3, TDP1, TEKTIP1, TENM3, TENM4, TENT5A, TERT, TESMIN, TET2, TET3, TFAP2C, TFDP1, TFDP3, TFIP11, TGFB2, TGFB3, TGFBR3L, TGFBRAP1, TGIF2, TGM2, TGOLN2, THBD, THBS1, THRAP3,
THSD4, TICRR, TIMCC, TIMELESS, TIMP3, TJP2, TK1, TMEM154, TMEM163, TMEM164, TMEM178B, TMEM185B, TMEM254, TMEM64, TMEM97, TMPRSS3, TMPRSS4, TNIK, TNNT2, TNPO3, TNRC6A, TNRC6C, TOE1, TP53, TPBG,
TPM1, TPM3, TRAM2, TRANK1, TRIB1, TRIB2, TRIM14, TRIM25, TRIM56, TRIM6, TRIO, TRIP13, TRRAP, TSC22D2, TSPYL5, TSR1, TTC27, TTF2, TTI1, TTPAL, TUBA3C, TUBA3D, TYMS, UBAP2, UBAP2L,
UBE2G2, UBQLN2, UBTF, UHRF1, UMPS, UNC119B, UNC13B, UNG, URB1, URB2, UTP20, VGF, VPS35L, VPS52, VPS53, VTCN1, VXN, WBP11, WDFY3, WDR76, WDR82, WDR90, WIPF1, WNK1, WWC1,
XAF1, XBP1, XPO5, XRCC2, XYLT1, YAP1, YLPM1, YY1AP1, YY2, ZBTB2, ZBTB40, ZC3H13, ZCCHC14, ZCCHC3, ZFHX3, ZFP36L1, ZFP36L2, ZHX2, ZMIZ1, ZNF107, ZNF185, ZNF208, ZNF317, ZNF367, ZNF385B,
ZNF407, ZNF462, ZNF469, ZNF473, ZNF512, ZNF541, ZNF609, ZNF618, ZNF641, ZNF703, ZNF704, ZNF729, ZNF839, ZNF91, ZNF99, ZNFX1, ZSWIM6, ZWINT, ZXDA, ZXDB, ZZEF1
